Organism: Mus musculus
Source: Gene Ontology annotations
Aspect: biological process
Evidence codes: IBA biological aspect of ancestor

Genes annotated directly (3):
- Pdik1l (PDLIM1 interacting kinase 1 like): involved in, IBA
- Pkmyt1 (protein kinase, membrane associated tyrosine/threonine 1): involved in, IBA
- Stk35 (serine/threonine kinase 35): involved in, IBA

GO term: negative regulation of G2/MI transition of meiotic cell cycle
Any signaling pathway that decreases or inhibits the activity of a cell cycle cyclin-dependent protein kinase to modulate the switch from G2 phase to MI phase of the meiotic cell cycle.
Identifier: GO:0110031
Parent terms: is a regulation of G2/MI transition of meiotic cell cycle; is a negative regulation of meiotic cell cycle phase transition; is a negative regulation of cell cycle G2/M phase transition
Regulates: negatively regulates G2/MI transition of meiotic cell cycle
